Gene list: DG(18:3(9Z,12Z,15Z)/20:4(5Z,8Z,11Z,14Z)/0:0)
Species: Homo sapiens
Database: Harmonizome dataset HMDB Metabolites of Enzymes
Link: http://www.hmdb.ca/metabolites/HMDB07315
Set type: metabolite
Association: protein-metabolite associations by manual literature curation
Measurement: association by literature curation

Genes (120):
AGK, AKAP13, ARAF, ARHGAP29, ARHGAP45, ARHGEF2, ARHGEF28, AWAT1, AWAT2, BRAF, CDC42BPA, CDC42BPB, CDC42BPG, CDIPT, CDS1, CDS2, CEL, CHN1, CHN2, CHPT1, CIT, DAGLA, DAGLB, DEF8, DGAT1,
DGAT2, DGAT2L6, DGKA, DGKB, DGKD, DGKE, DGKG, DGKH, DGKI, DGKK, DGKQ, DGKZ, GAL3ST1, GMIP, KSR1, KSR2, LIPC, LIPE, LIPF, LIPG, LPL, MOGAT1, MOGAT2, MOGAT3, MYO9A,
MYO9B, PCYT1A, PDZD8, PGS1, PITPNM1, PLCB1, PLCB2, PLCB3, PLCB4, PLCD1, PLCD3, PLCD4, PLCE1, PLCG1, PLCG2, PLCH1, PLCH2, PLCZ1, PLEKHM1, PLEKHM1P1, PLEKHM3, PLPP1, PLPP2, PLPP3, PNLIP,
PNLIPRP1, PNLIPRP2, PNLIPRP3, PNPLA2, PNPLA3, PNPLA4, PRKCA, PRKCB, PRKCD, PRKCE, PRKCG, PRKCH, PRKCI, PRKCQ, PRKCZ, PRKD1, PRKD2, PRKD3, RACGAP1, RAF1, RAPGEF2, RASGRP1, RASGRP2, RASGRP3, RASGRP4,
RASSF1, RASSF5, ROCK1, ROCK2, SGMS1, SGMS2, SNTG1, STAC, STAC2, STAC3, TNS2, TRPC3, TRPC6, TRPC7, UNC13A, UNC13B, UNC13C, VAV1, VAV2, VAV3
